Kinase: CDK2 (cyclin dependent kinase 2)
Organism: Homo sapiens
Source: KEA3, PTMsigDB library
Content: substrates from PTMsigDB

Substrates (212):
RRM2, PELP1, TANC1, BAZ2A, PTPN12, MTA1, RAD9A, KDM2A, UBE2O, MTHFD1L, FOXM1, NDE1, BACC1, ELK4, CTTNBP2NL, CRMP1, NUMA1, SAMHD1, ESR1, ID3, BCLAF1, SCML2, UNG, PARP10, BRCA1,
CNOT12, PTHLH, EZH2, RECQL4, NR1I2, CCNA2, TUBG2, RUNX1, SRSF9, ATRIP, RBBP8, CEP76, ITGB3BP, PRKAR1A, SUPT6H, MCL1, ARID1A, FOXC1, H1-1, NUP133, SF3B1, EEF2, TOPBP1, LIG1, ELAVL1,
DLG1, MRPS18B, CDKN1A, ADD3, RAD18, CDX2, NPM1, RALY, HMGA1, CDK2, ARID4A, SIRT2, CDK16, POLM, CDC25C, DNM2, ZMYM3, CCNO, FAM168B, CDK7, PPP1CA, ALDH5A1, PGR, SORBS3, TERF2IP,
THRAP3, ANKLE2, ELF4, CRTC2, NBN, MDC1, HNRNPD, PAICS, ZBTB16, UBE2A, AFDN, RRN3, ILRUN, HNRNPH2, DDX3X, NELFA, CDKN1B, STMN1, TFCP2, FZR1, HIRA, RNF4, PML, NOB1, JPT2,
CTTN, PRPF3, CCNE1, LMNB2, TSR1, CDC25A, CDKN2D, CENPA, TCF3, KAT7, WRN, CDK9, TP63, SNRNP70, XRCC6, HNRNPK, DNM1L, LIG3, CDC6, GORASP2, POLH, TUBG1, CHEK1, PTPN2, ORC1,
BLM, DNMT1, ORC2, SETDB1, SNAPIN, FOXO1, DPF2, QTRT1, RAD54L, RPS27, MKI67, H1-4, USP37, TP53, ATF2, MCM7, NPAT, AR, INO80E, MRTFA, TSPYL2, TPX2, C1orf198, GIGYF2, AARS2,
SPAG9, CROCC, RPS27L, MED1, MCM4, UHRF1, EGLN2, TERF2, TICRR, CCDC6, APC, HNRNPH1, CALD1, INCA1, HMGN5, NCAPH, SKP2, KMT2D, EIF4A3, MCM3, CC2D1A, IREB2, MACF1, TK1, CDC7,
RPL12, RPL11, CDT1, BTG1, ERAL1, RBL2, DIAPH3, ZNF609, IMPDH2, TOR1AIP1, PPP1R12C, ZC3H11A, EIF4G1, NUCLEOLIN, RBL1, AKIRIN2, SUPT5H, SLAIN2, FOXK2, POLL, PABIR1, GRK2, TP73, RPA2, PRRC2A,
NUCKS1, ANKRD17, NUP98, MCM2, ING5, GATA3, LARP1, ZHX1, RB1, TBCE, LRCH3, BARD1
